Organism: Bos taurus
Source: Gene Ontology annotations
Aspect: biological process
Evidence codes: IBA biological aspect of ancestor; IEA electronic annotation; ISS sequence or structural similarity

Genes annotated directly (8):
- ST8SIA3 (ST8 alpha-N-acetyl-neuraminide alpha-2,8-sialyltransferase 3): involved in, IBA; IEA
- MOGS (mannosyl-oligosaccharide glucosidase): involved in, IEA
- GLA (galactosidase alpha): involved in, IBA; IEA
- ST8SIA4 (ST8 alpha-N-acetyl-neuraminide alpha-2,8-sialyltransferase 4): involved in, IEA; IBA
- FUT4 (fucosyltransferase 4): involved in, IEA; ISS
- ST8SIA6 (ST8 alpha-N-acetyl-neuraminide alpha-2,8-sialyltransferase 6): involved in, IEA
- FUT6 (fucosyltransferase 6): involved in, ISS
- ST8SIA2 (ST8 alpha-N-acetyl-neuraminide alpha-2,8-sialyltransferase 2): involved in, IEA

Genes annotated directly: involved in, IBA (6):
NAGA, ST6GALNAC4, ST6GALNAC5, ST6GALNAC6, ST8SIA1, ST8SIA5

Further genes annotated to more specific terms (16):
B4GALT1, CTBS, FUT9, LALBA, LCT, MAN2C1, MGAT2, MPDU1, NEU1, NEU2, NEU3, NEU4, SI, ST3GAL4, ST6GALNAC1, TREH

GO term: oligosaccharide metabolic process
The chemical reactions and pathways involving oligosaccharides, molecules with between two and (about) 20 monosaccharide residues connected by glycosidic linkages.
Identifier: GO:0009311
Synonyms: oligosaccharide metabolism
Parent terms: is a carbohydrate metabolic process
Child terms with annotated genes: disaccharide metabolic process (5); oligosaccharide biosynthetic process (7); oligosaccharide catabolic process (9)
